# PEX2 (ubiquitin-protein ligase peroxin 2)

Organism: Saccharomyces cerevisiae
Source: TFLink, small- and large-scale evidence

Targets (5):
- FSH3 (putative serine hydrolase)
- PEX2 (ubiquitin-protein ligase peroxin 2)
- RNR2 (ribonucleotide-diphosphate reductase subunit RNR2)
- RNR3 (ribonucleotide-diphosphate reductase subunit RNR3)
- RNR4 (ribonucleotide-diphosphate reductase subunit RNR4)
